PMC7203476-Table 3.XLSX-Sheet1-MI MII Overlap 99 MITF
Homo sapiens, Enrichr library Rummagene transcription factors

Study: PMC7203476
Set type: gene sets mined from supplementary tables of open-access papers
Resource: https://rummagene.com/

Genes (71):
- EMX2 (empty spiracles homeobox 2)
- FRMD4A (FERM domain containing 4A)
- UBR4 (ubiquitin protein ligase E3 component n-recognin 4)
- BCL2L12 (BCL2 like 12)
- DRAP1 (DR1 associated protein 1)
- SSNA1 (SS nuclear autoantigen 1)
- MGAT4B (alpha-1,3-mannosyl-glycoprotein 4-beta-N-acetylglucosaminyltransferase B)
- TRAF7 (TNF receptor associated factor 7)
- TRIM72 (tripartite motif containing 72)
- MED15 (mediator complex subunit 15)
- IL23A (interleukin 23 subunit alpha)
- KLHDC3 (kelch domain containing 3)
- LGALS7 (galectin 7)
- FTL (ferritin light chain)
- HOXA7 (homeobox A7)
- HYAL2 (hyaluronidase 2)
- TNNI1 (troponin I1, slow skeletal type)
- AKAP8L (A-kinase anchoring protein 8 like)
- CCM2L (CCM2 like scaffold protein)
- RPL7A (ribosomal protein L7a)
- ACKR2 (atypical chemokine receptor 2)
- PAFAH1B3 (platelet activating factor acetylhydrolase 1b catalytic subunit 3)
- BET1L (Bet1 golgi vesicular membrane trafficking protein like)
- MESP1 (mesoderm posterior bHLH transcription factor 1)
- PEF1 (penta-EF-hand domain containing 1)
- PTRH2 (peptidyl-tRNA hydrolase 2)
- PPP6R1 (protein phosphatase 6 regulatory subunit 1)
- GC (GC vitamin D binding protein)
- SCRIB (scribble planar cell polarity protein)
- YIF1B (Yip1 interacting factor homolog B, membrane trafficking protein)
- RANBP6 (RAN binding protein 6)
- DPEP1 (dipeptidase 1)
- NR1H2 (nuclear receptor subfamily 1 group H member 2)
- PNPLA2 (patatin like domain 2, triacylglycerol lipase)
- TLE7 (TLE family member 7)
- ATXN2L (ataxin 2 like)
- ETHE1 (ETHE1 persulfide dioxygenase)
- MPG (N-methylpurine DNA glycosylase)
- HEMK1 (HemK methyltransferase 1, mitochondrial release factors N(5)-glutamine)
- JOSD2 (Josephin domain containing 2)
- ECH1 (enoyl-CoA hydratase 1)
- CARF (calcium responsive transcription factor)
- LGALS7B (galectin 7B)
- MRPS18B (mitochondrial ribosomal protein S18B)
- VPS51 (VPS51 subunit of GARP complex)
- CLK3 (CDC like kinase 3)
- OGG1 (8-oxoguanine DNA glycosylase)
- RCE1 (Ras converting CAAX endopeptidase 1)
- SFI1 (SFI1 centrin binding protein)
- VGLL4 (vestigial like family member 4)
- ZNF513 (zinc finger protein 513)
- PCBP1 (poly(rC) binding protein 1)
- SLC38A10 (solute carrier family 38 member 10)
- ZNF18 (zinc finger protein 18)
- DKK1 (dickkopf Wnt signaling pathway inhibitor 1)
- PDE6C (phosphodiesterase 6C)
- CYCS (cytochrome c, somatic)
- CNOT3 (CCR4-NOT transcription complex subunit 3)
- RNF150 (ring finger protein 150)
- IL17B (interleukin 17B)
- TXNDC17 (thioredoxin domain containing 17)
- JDP2 (Jun dimerization protein 2)
- PEX11B (peroxisomal biogenesis factor 11 beta)
- CENPV (centromere protein V)
- NME6 (NME/NM23 nucleoside diphosphate kinase 6)
- KMT2B (lysine methyltransferase 2B)
- KCNG2 (potassium voltage-gated channel modifier subfamily G member 2)
- PTGIR (prostaglandin I2 receptor)
- SCYL1 (SCY1 like pseudokinase 1)
- GPR85 (G protein-coupled receptor 85)
- TRIM28 (tripartite motif containing 28)
